# Methamphetamine Dependence

Organism: Homo sapiens
Source: Harmonizome dataset DisGeNET Gene-Disease Associations
Set type: disease
Association: gene-disease associations curated from genetic association studies
Measurement: genetic association by data aggregation from genome-wide association and other genetic association studies

disease cluster belonging to disease group chemdependency (Genetic Association Database)

Genes (33):
ADORA2A, AKT1, ASPNAT, BDNF, CARTPT, CASP1, CES2, CRHR1, CSNK1E, CYP2D6, DRD1, DRD2, DTNBP1, FAAH, GABBR1, GAD1, GAD2, GRIA3, LINC02210-CRHR1, MGAT1, NPY, NPY1R, OPRM1, PDYN, PROK2,
PROKR2, PVALB, SLC6A4, SLC6A9, TNF, TPTEP2-CSNK1E, TSNAX, XBP1

Link: https://www.disgenet.org/browser/0/1/0/C1533217
